# GTF2H1 (general transcription factor IIH subunit 1)

Organism: Homo sapiens
Source: RegNetwork

Targets (26):
AR, ATF7IP, CCNH, CCSER2, CDK7, E2F1, ERCC2, ERCC3, ERCC4, ERCC5, ESR1, FUBP1, GTF2E1, GTF2E2, GTF2H1, GTF2H2, HNRNPU, KIF13A, MCM2, MMS19, PIK3R1, PLCG1, PSMC2, TP53, XPA,
XPC
